Mitochondrial uncoupling protein 2 (UCP2)
Therapeutic Target Database, clinical trial target

Gene: UCP2
Synonyms: UCPH; UCP 2; Solute carrier family 25 member 8; SLC25A8
Class: Mitochondrial carrier
Function: UCP are mitochondrial transporter proteins that create proton leaks across the inner mitochondrial membrane, thus uncoupling oxidative phosphorylation from ATP synthesis. As a result, energy is dissipated in the form of heat.

Drugs by highest clinical status
Phase 2: CL-316,243 (inducer)
Investigative: NC-2100 (inducer)
